TG(20:1(11Z)/24:1(15Z)/20:4(8Z,11Z,14Z,17Z))
Homo sapiens, Harmonizome dataset HMDB Metabolites of Enzymes

Link: http://www.hmdb.ca/metabolites/HMDB50580
Set type: metabolite
Association: protein-metabolite associations by manual literature curation
Measurement: association by literature curation

Genes (34):
- APOA1 (apolipoprotein A1)
- APOA4 (apolipoprotein A4)
- APOA5 (apolipoprotein A5)
- APOB (apolipoprotein B)
- APOC3 (apolipoprotein C3)
- APOE (apolipoprotein E)
- CD36 (CD36 molecule (CD36 blood group))
- CEL (carboxyl ester lipase)
- CES1 (carboxylesterase 1)
- CETP (cholesteryl ester transfer protein)
- CPT1A (carnitine palmitoyltransferase 1A)
- CPT1B (carnitine palmitoyltransferase 1B)
- CPT2 (carnitine palmitoyltransferase 2)
- DGAT1 (diacylglycerol O-acyltransferase 1)
- DGAT2 (diacylglycerol O-acyltransferase 2)
- LIPA (lipase A, lysosomal acid type)
- LIPC (lipase C, hepatic type)
- LIPE (lipase E, hormone sensitive type)
- LIPF (lipase F, gastric type)
- LIPG (lipase G, endothelial type)
- LPL (lipoprotein lipase)
- MGLL (monoglyceride lipase)
- MOGAT1 (monoacylglycerol O-acyltransferase 1)
- MOGAT2 (monoacylglycerol O-acyltransferase 2)
- MOGAT3 (monoacylglycerol O-acyltransferase 3)
- MTTP (microsomal triglyceride transfer protein)
- P4HB (prolyl 4-hydroxylase subunit beta)
- PLB1 (phospholipase B1)
- PNLIP (pancreatic lipase)
- PNLIPRP1 (pancreatic lipase related protein 1)
- PNLIPRP2 (pancreatic lipase related protein 2 (gene/pseudogene))
- PNPLA3 (patatin like domain 3, 1-acylglycerol-3-phosphate O-acyltransferase)
- PNPLA4 (patatin like domain 4, phospholipase and triacylglycerol lipase)
- SLC27A1 (solute carrier family 27 member 1)
